Cell type: Conventional dendritic cell 1(cDC1), Intestine
Species: Homo sapiens
Database: CellMarker 2.0
Papers: Optimal Isolation Protocols for Examining and Interrogating Mononuclear Phagocytes From Human Intestinal Tissue. Frontiers in immunology 2021 (PMID 34566985)
Tissue: Intestine
Condition: normal

Marker genes (2):
- THBD (thrombomodulin): reported as CD141; experiment (PMID 34566985)
- XCR1 (X-C motif chemokine receptor 1): experiment (PMID 34566985)
